Gene set: WDFY3-AS1
Species: Homo sapiens
Database: Enrichr library lncHUB lncRNA Co-Expression
Set type: genes whose expression correlates most with the named gene across public RNA-seq samples
Resource: https://amp.pharm.mssm.edu/lnchub/

Genes (100):
- AFF4 (ALF transcription elongation factor 4)
- AKAP11 (A-kinase anchoring protein 11)
- ALG11 (ALG11 alpha-1,2-mannosyltransferase)
- ALMS1 (ALMS1 centrosome and basal body associated protein)
- ANKRD12 (ankyrin repeat domain 12)
- ANKRD17 (ankyrin repeat domain 17)
- ARHGAP5 (Rho GTPase activating protein 5)
- ARHGEF12 (Rho guanine nucleotide exchange factor 12)
- ARID2 (AT-rich interaction domain 2)
- ASH1L (ASH1 like histone lysine methyltransferase)
- ASXL2 (ASXL transcriptional regulator 2)
- ATG2B (autophagy related 2B)
- ATRX (ATRX chromatin remodeler)
- ATXN1 (ataxin 1)
- BBX (BBX high mobility group box domain containing)
- BDP1 (BDP1 general transcription factor IIIB subunit)
- BIRC6 (baculoviral IAP repeat containing 6)
- BLTP1 (bridge-like lipid transfer protein family member 1)
- BLTP3B (bridge-like lipid transfer protein family member 3B)
- BMPR2 (bone morphogenetic protein receptor type 2)
- BOD1L1 (biorientation of chromosomes in cell division 1 like 1)
- BRAF (B-Raf proto-oncogene, serine/threonine kinase)
- CEP350 (centrosomal protein 350)
- CHD9 (chromodomain helicase DNA binding protein 9)
- CLOCK (clock circadian regulator)
- CPLANE1 (ciliogenesis and planar polarity effector complex subunit 1)
- DDI2 (DDI proteasomal shuttling factor 2)
- DDX6 (DEAD-box helicase 6)
- DENND4C (DENN domain containing 4C)
- DICER1 (dicer 1, ribonuclease III)
- DPP8 (dipeptidyl peptidase 8)
- EP300 (EP300 lysine acetyltransferase)
- ERCC6L2 (ERCC excision repair 6 like 2)
- FER (FER tyrosine kinase)
- FKTN (fukutin)
- FNIP1 (folliculin interacting protein 1)
- GOLGB1 (golgin B1)
- HECTD4 (HECT domain E3 ubiquitin protein ligase 4)
- HELZ (helicase with zinc finger)
- HERC1 (HECT and RLD domain containing E3 ubiquitin protein ligase family member 1)
- HIPK3 (homeodomain interacting protein kinase 3)
- JMJD1C (jumonji domain containing 1C)
- KIAA0825 (KIAA0825)
- KMT2C (lysine methyltransferase 2C)
- LATS1 (large tumor suppressor kinase 1)
- LRBA (LPS responsive beige-like anchor protein)
- LTN1 (listerin E3 ubiquitin protein ligase 1)
- MAP3K2 (mitogen-activated protein kinase kinase kinase 2)
- MBD5 (methyl-CpG binding domain protein 5)
- MFAP3 (microfibril associated protein 3)
- MON2 (MON2 regulator of endosome-to-Golgi trafficking)
- MYO9A (myosin IXA)
- NF1 (neurofibromin 1)
- PCNX1 (pecanex 1)
- PHC3 (polyhomeotic homolog 3)
- PIK3C2A (phosphatidylinositol-4-phosphate 3-kinase catalytic subunit type 2 alpha)
- PURA (purine rich element binding protein A)
- RALGAPA1 (Ral GTPase activating protein catalytic subunit alpha 1)
- RAPGEF6 (Rap guanine nucleotide exchange factor 6)
- RC3H2 (ring finger and CCCH-type domains 2)
- RGPD4 (RANBP2 like and GRIP domain containing 4)
- RGPD8 (RANBP2 like and GRIP domain containing 8)
- RLIM (ring finger protein, LIM domain interacting)
- RNF111 (ring finger protein 111)
- SBF2 (SET binding factor 2)
- SEC24B (SEC24 homolog B, COPII component)
- SETX (senataxin)
- SHPRH (SNF2 histone linker PHD RING helicase)
- SNX13 (sorting nexin 13)
- STX17 (syntaxin 17)
- TAOK1 (TAO kinase 1)
- TCP11L2 (t-complex 11 like 2)
- TET2 (tet methylcytosine dioxygenase 2)
- TOGARAM1 (TOG array regulator of axonemal microtubules 1)
- TRAPPC11 (trafficking protein particle complex subunit 11)
- TRIP11 (thyroid hormone receptor interactor 11)
- TRIP12 (thyroid hormone receptor interactor 12)
- UBN2 (ubinuclein 2)
- UBR1 (ubiquitin protein ligase E3 component n-recognin 1)
- UBR3 (ubiquitin protein ligase E3 component n-recognin 3)
- USF3 (upstream transcription factor family member 3)
- USP34 (ubiquitin specific peptidase 34)
- VPS13B (vacuolar protein sorting 13 homolog B)
- VPS13D (vacuolar protein sorting 13 homolog D)
- WDFY3 (WD repeat and FYVE domain containing 3)
- ZBED6 (zinc finger BED-type containing 6)
- ZBTB20 (zinc finger and BTB domain containing 20)
- ZBTB37 (zinc finger and BTB domain containing 37)
- ZC3H6 (zinc finger CCCH-type containing 6)
- ZFP91-CNTF (ZFP91-CNTF readthrough (NMD candidate))
- ZNF236 (zinc finger protein 236)
- ZNF407 (zinc finger protein 407)
- ZNF460 (zinc finger protein 460)
- ZNF484 (zinc finger protein 484)
- ZNF510 (zinc finger protein 510)
- ZNF573 (zinc finger protein 573)
- ZNF699 (zinc finger protein 699)
- ZNF805 (zinc finger protein 805)
- ZNF81 (zinc finger protein 81)
- ZXDA (zinc finger X-linked duplicated A)
